Organism: Homo sapiens
Source: Enrichr library ARCHS4 IDG Coexp
Set type: genes whose expression correlates most with the named gene across public RNA-seq samples
Resource: http://amp.pharm.mssm.edu/archs4

Genes (299):
RP11-480G7.2, FNBP1, TMC8, GTSF1L, ATP2A3, KDM2A, TXNDC2, JADE2, LENG8, GMIP, SRCAP, MYO9B, MLLT6, DIDO1, ZNF646, KDM6B, DIAPH1, SSH2, AKNA, BTG1, RP11-564A8.8, RP11-266L9.3, CD79A, RP11-777B9.4, RIPOR2,
SCAF4, SEPTIN4, ARHGAP4, SETD1B, ANKRD44, KANSL3, HMGB4, PRDM2, DOCK2, GRK6, CARMIL2, GOLGA6A, CHD2, SMCHD1, RP11-206L10.2, CH507-9B2.1, HSFY1P1, BTN3A1, MCL1, PCNX3, RASA3, DNAH1, KIF2B, SPATA31F2P, CHMP7,
NLRC5, ZZEF1, RAPGEF1, NSUN5P1, TPPP2, RP11-386G11.11, TMC6, CDC42SE1, TTC7A, SEMA4D, OR11K1P, WDR26, TRAPPC10, CLASRP, CABS1, GRAPL, CCDC88C, ACIN1, TMEM63A, PPP1R2C, C2orf78, DOCK8, RP11-384K6.6, FAM209A, IKZF1,
PDE4B, RP11-274B21.2, RBM33, SMAP2, CREBBP, SYNE3, PTPRJ, MAP3K1, RP11-488L18.4, ARHGEF1, ZKSCAN8P1, TMEM31, TYK2, BCL2L11, EHBP1L1, USP25, FAM193B, RCSD1, IL17RA, RNF166, HCLS1, SPATA31C1, SF1, FNBP4, ABCA7,
C16orf78, HSFY2, KLF2, KAT6A, PI4KB, RP11-686D22.10, CYLD, GOLGA8H, SUN2, GPR152, XPO6, ZNF592, ARHGAP30, STK4, PCNX1, RP5-860F19.8, ARAP1, NSUN4, CYTH1, TLR10, DHX38, NFKBIZ, SPEN, CTD-2207O23.3, WIPF1,
PPP6R1, TRAV36DV7, CLK3, TRIM38, ITGA4, RP11-635N19.2, CAPZA3, PRM1, AKAP13, GGA3, SLC38A11, ARHGAP45, PBX2, RP11-493G17.4, KBTBD8, CFLAR, INPP5D, CSNK1G2, RELCH, PLCB2, PARVG, RASSF2, AKNAD1, ZNF182, TXNIP,
GVINP1, ETS1, POLG, FAN1, ANTXRL, IGHV5-78, OGT, LRRC37A4P, LRRC74A, POM121, RP11-727F15.14, FBRS, RNF148, CCDC54, FMNL1, GOLGA8B, PHF1, NBEAL2, NUAK2, PTPRC, RP11-1379J22.7, AC094019.4, CTA-246H3.8, NUP210, RP11-632K20.6,
FGD3, CTB-133G6.1, ATP11B, AHNAK, AC004987.9, EP300, FAM53B, AL365181.1, BRD2, FAM153A, LRRC37A6P, PRSS58, BAZ2A, CIITA, ANAPC2, ATXN1L, NCKAP1L, PACS1, SPATA31D1, TGOLN2, PIK3CD, SPATA31D5P, ASXL2, DEF6, NLRP1,
SLC12A6, RELT, CARD11, RP11-244K5.6, AKAP4, LY9, SPANXN5, FOXO4, RP11-527L4.9, ATM, GRK2, LOXHD1, OR2H1, AC093162.5, CSK, TBC1D3P5, ATXN7, RP11-201O14.2, MS4A1, RP4-816N1.8, MS4A14, ITGAL, KHNYN, ZBTB1, ADCY7,
KMT2D, RUNX3, DNHD1, CHD3, PSD4, AC104057.1, SPATA31D4, RASGRP2, RP11-848G14.5, ZNF276, AC114812.9, DBNL, RNASE11, LLNLR-271C9.1, FKBP15, RP11-265B8.5, SMCR8, LRCH4, CCDC88B, GIGYF2, UTRN, WASH5P, SRRM2, KLF13, KDM5C,
RESF1, FCRL1, COX7A2P1, PCF11, TNP1, RBL2, RP11-309L24.4, SP140, TCF7, ALOX5, SPATA31D3, DDX17, TRPV5, PHF12, NUTM2A, RP11-798K23.3, RPL17P19, REXO1, ANTXRLP1, WNT16, BTAF1, ZFC3H1, SLC7A6, DENND4B, FYB1,
TBC1D3F, PRSS37, RP11-98J23.1, NR2C2, TEP1, TUT7, KMT2B, SPATA31A3, TRIM42, C11orf21, CD19, TET3, DUSP21, CTAGE1, STAT6, PRM2, C10orf62, RP11-478C6.2, MYO1G, SPMIP4, RP11-274B21.1, CALR3, U51561.1, SMG1

Set: TSSK4 IDG kinase ARCHS4 coexpression
